Organism: Homo sapiens
Source: Gene Ontology annotations
Aspect: biological process
Evidence codes: IEA electronic annotation; ISS sequence or structural similarity

Genes annotated directly (4):
- APP (amyloid beta precursor protein): involved in, ISS
- ROBO1 (roundabout guidance receptor 1): involved in, IEA; ISS
- ROBO2 (roundabout guidance receptor 2): involved in, ISS
- ROBO3 (roundabout guidance receptor 3): involved in, ISS; IEA

GO term: axon midline choice point recognition
The recognition of molecules at the central nervous system midline choice point by an axon growth cone; this choice point determines whether the growth cone will cross the midline.
Identifier: GO:0016199
Parent terms: is a axon choice point recognition
